Organism: Mus musculus
Source: miEAA, miRTarBase mature

microRNAs (1):
mmu-miR-3074-2-3p

microRNA set: Pln
